Gene list: Creatine phosphokinase serum increased
Species: Homo sapiens
Database: Enrichr library DisGeNET
Set type: genes associated with a disease
Resource: https://www.disgenet.org

Genes (158):
ACADVL ACTA1 AGL ANO5 AP5Z1 AR ASTN2 B3GALNT2 B4GALT1 B4GAT1 BAG3 BAZ1B C19orf12 CAPN3 CASQ1 CAV3 CAVIN1 CHCHD10 CHKB CLIP2 CNBP COG8 COL12A1 COL4A1 COL6A1
COL6A2 COL6A3 COQ2 CPT1A CPT2 CRPPA CRYAB DAG1 DGUOK DMD DMGDH DNA2 DNAJB6 DNM2 DPM1 DPM2 DPM3 DUX4 DYSF ELN EMD ENO3 FAM111B FHL1 FKBP14
FKRP FKTN FLNC FRG1 GAA GDAP1 GMPPB GNE GOSR2 GTF2I GTF2IRD1 HINT1 HNRNPA1 HNRNPA2B1 HNRNPDL HSPG2 INPP5K ISCU ITGA7 KCNA1 KY LAMA2 LAMP2 LARGE1 LDB3
LDHA LIMK1 LIMS2 LIPE LMNA LPIN1 LTBP4 MATR3 MGME1 MICU1 MT-CO1 MT-CO2 MT-CO3 MT-ND1 MT-ND4 MT-ND5 MT-ND6 MT-TF MT-TH MT-TL1 MT-TQ MT-TS1 MT-TS2 MT-TW MVK
MYF6 MYH7 MYOT NARS2 NOTCH3 OCRL ORAI1 PABPN1 PGAM2 PHKA1 PIGY PLA2G6 PLEC PNPLA2 POGLUT1 POLG POLG2 POMGNT1 POMK POMT1 POMT2 POPDC1 PYGM PYROXD1 RBCK1
RFC2 RYR1 SCN4A SETX SGCA SGCB SGCD SGCG SIL1 SLC16A1 SLC25A20 SMCHD1 SQSTM1 SSUH2 STIM1 SUCLA2 SYNE1 SYNE2 SYNJ1 TANGO2 TBL2 TCAP TK2 TMEM165 TRAPPC11
TRIM32 TRPV4 TSFM TTN VCP VMA21 VPS13A XK
